GO term: cytoplasmic side of nuclear pore
Species: Canis lupus familiaris
Database: Gene Ontology annotations
Description: The side of the nuclear pore complex (NPC) that faces the cytoplasm.
Identifier: GO:1990876
Synonyms: cytoplasmic side of NPC; cytoplasmic side of nuclear pore complex; cytoplasmic side of nucleopore
Parent terms: is a cellular anatomical structure; part of nuclear pore
Aspect: cellular component
Evidence codes: IEA electronic annotation

Genes annotated directly (1):
- NUP214 (nucleoporin 214): located in, IEA
